Organism: Mus musculus
Source: Gene Ontology annotations
Aspect: biological process
Evidence codes: IEA electronic annotation; ISO sequence orthology

Genes annotated directly (1):
- Ankrd13c (ankyrin repeat domain 13c): involved in, IEA; ISO

Further genes annotated to more specific terms (21):
- Chek2 (checkpoint kinase 2)
- Snai2 (snail family zinc finger 2)
- Tle5 (TLE family member 5, transcriptional modulator)
- Pik3ca (phosphatidylinositol-4,5-bisphosphate 3-kinase catalytic subunit alpha)
- Src (src proto-oncogene, non-receptor tyrosine kinase)
- Mcl1 (myeloid cell leukemia sequence 1)
- Pdk4 (pyruvate dehydrogenase kinase, isoenzyme 4)
- Notch1 (notch 1)
- Itgb1 (integrin beta 1 (fibronectin receptor beta))
- Ptk2 (PTK2 protein tyrosine kinase 2)
- Itga5 (integrin alpha 5 (fibronectin receptor alpha))
- Cav1 (caveolin 1, caveolae protein)
- Cryba1 (crystallin, beta A1)
- Tle1 (transducin-like enhancer of split 1)
- Sik1 (salt inducible kinase 1)
- Bcl2 (B cell leukemia/lymphoma 2)
- Brms1 (breast cancer metastasis-suppressor 1)
- Ptrh2 (peptidyl-tRNA hydrolase 2)
- Ntrk2 (neurotrophic tyrosine kinase, receptor, type 2)
- Mybbp1a (MYB binding protein (P160) 1a)
- Bcl2l1 (BCL2-like 1)

GO term: regulation of anoikis
Any process that modulates the frequency, rate or extent of anoikis.
Identifier: GO:2000209
Synonyms: regulation of detachment induced cell death; regulation of suspension induced apoptosis
Parent terms: is a regulation of apoptotic process
Regulates: regulates anoikis
Child terms with annotated genes: positive regulation of anoikis (7); negative regulation of anoikis (15)
